# protein-RNA adaptor activity

Organism: Mus musculus
Source: Gene Ontology annotations
Aspect: molecular function
Evidence codes: IBA biological aspect of ancestor; IEA electronic annotation; IMP mutant phenotype; ISO sequence orthology

The binding activity of a protein that brings together another protein and an RNA, permitting those molecules to function in a coordinated way.

Genes annotated directly (7):
- Dgcr8 (DGCR8, microprocessor complex subunit): enables, IEA; ISO
- Lin28a (lin-28 homolog A): enables, IEA; ISO
- Mterf4 (mitochondrial transcription termination factor 4): enables, IEA; ISO
- Sh3bgrl (SH3-binding domain glutamic acid-rich protein like): enables, IBA; IEA; ISO
- Smarca5 (SNF2 related chromatin remodeling ATPase 5): enables, IMP (occurs in nucleus; has input Ep300; has input 5430402P08Rik) PMID:36200826
- Tial1 (Tia1 cytotoxic granule-associated RNA binding protein-like 1): enables, IBA; ISO
- Zfp598 (zinc finger protein 598): enables, ISO

Genes annotated directly: enables, IBA (8):
Elavl3, Elavl4, Csde1, Fyttd1, Elavl1, Tia1, Elavl2, Zc3hav1

Further genes annotated to more specific terms (29):
Alyref, Alyref2, Alyreffm1, Alyreffm3, C1qbp, Fmr1, Hnrnpa2b1, Hnrnpc, Igf2bp1, Igf2bp2, Igf2bp3, Prrc2a, Prrc2b, Qki, Rbm33, Rc3h1, Rc3h2, Srsf3, Thumpd1, Ybx1, Ythdc1, Ythdc2, Ythdf1, Ythdf2, Ythdf3,
Zfp36, Zfp36l1, Zfp36l2, Zfp36l3

Identifier: GO:0140517
Parent terms: is a protein-macromolecule adaptor activity
Child terms with annotated genes: C5-methylcytidine-containing RNA reader activity (7); internal N(7)-methylguanine-containing RNA reader activity (1); protein-RNA sequence-specific adaptor activity (7); protein-tRNA adaptor activity (1); N6-methyladenosine-containing RNA reader activity (14)
